Organism: Mus musculus
Source: Alliance of Genome Resources disease annotations
Evidence codes: IEA electronic annotation; TAS traceable author statement

Associated genes (25):
- Atm (ataxia telangiectasia mutated): implicated via orthology, IEA based on Atm (Rno)
- Gstm1 (glutathione S-transferase, mu 1): implicated via orthology, IEA based on GSTM1 (Hsa)
- Nlrp2 (NLR family, pyrin domain containing 2): implicated via orthology, IEA based on NLRP7 (Hsa)
- Hspa5 (heat shock protein family A (Hsp70) member 5): implicated via orthology, IEA based on HSPA5 (Hsa)
- Mei1 (meiotic double-stranded break formation protein 1): implicated via orthology, IEA based on MEI1 (Hsa)
- Cdc23 (CDC23 cell division cycle 23): implicated, TAS (Cdc23<em1Lwa>) PMID:37768355
- Lefty2 (left-right determination factor 2): marker via orthology, IEA based on LEFTY2 (Hsa)
- Gstm3 (glutathione S-transferase, mu 3): implicated via orthology, IEA based on GSTM1 (Hsa)
- Cdkn1b (cyclin dependent kinase inhibitor 1B): implicated via orthology, IEA based on Cdkn1b (Rno)
- Tuba1c (tubulin, alpha 1C): implicated via orthology, IEA based on TUBA1C (Hsa)
- Gstm6 (glutathione S-transferase, mu 6): implicated via orthology, IEA based on GSTM1 (Hsa)
- Esr2 (estrogen receptor 2 (beta)): implicated via orthology, IEA based on Esr2 (Rno)
- Mos (Mos proto-oncogene, serine/threonine kinase): implicated via orthology, IEA based on MOS (Hsa)
- Tuba4a (tubulin, alpha 4A): implicated via orthology, IEA based on TUBA4A (Hsa)
- Pabpc1l (poly(A) binding protein, cytoplasmic 1-like): implicated via orthology, IEA based on PABPC1L (Hsa)
- Rr401: implicated, TAS (Rr401<em1Yushi>) PMID:36613635
- Esr1 (estrogen receptor 1 (alpha)): implicated via orthology, IEA based on Esr1 (Rno)
- Brca2 (breast cancer 2, early onset): implicated via orthology, IEA based on Brca2 (Rno)
- Gcm2 (glial cells missing homolog 2): implicated via orthology, IEA based on gcm (Dme)
- Mettl3 (methyltransferase 3, N6-adenosine-methyltransferase complex catalytic subunit): implicated via orthology, IEA based on mettl3 (Dre)
- Hsp90ab1 (heat shock protein 90 alpha (cytosolic), class B member 1): implicated via orthology, IEA based on HSP90AB1 (Hsa)
- Proc (protein C): implicated via orthology, IEA based on PROC (Hsa)
- Gstm2 (glutathione S-transferase, mu 2): implicated via orthology, IEA based on GSTM1 (Hsa)
- Trip13 (thyroid hormone receptor interactor 13): implicated via orthology, IEA based on PCH2 (Sce)
- Csf1r (colony stimulating factor 1 receptor): implicated via orthology, IEA based on Csf1r (Rno)

Further genes annotated to more specific terms (277):
Spaca1 Fshb Cdc42bpb Slc26a8 Gm28576 Cfap57 Cftr Cfap45 Ssxb9 Ttc21a Gm20888 Gm10230 Ggn Ssxb1 Poc1b Capza3 Cdc42bpg Cntrob Cfap58 Gm28510 Gm14525 Cldn2 Cdc34 Dnah17 Taf7
Spata22 Cenpa Nanos1 Cfap69 Cfap65 Gm21488 Csnk2a2 Gm20838 Gm20890 Fbxo43 Ndst3 Arl2bp Msh5 Gm14632 Xlr Ttc29 Ssxa1 Gm29276 Cfap221 Usp9y Spata20 Catip Gm28961 Gm10486 Gm4297
Gm29554 Cfap52 Cylc1 Cfap43 Gm14819 Gm28870 Scaper Atg4d Hsp90b1 Dnah8 Gm21739 Kash5 Mthfr Zmynd15 Srsf6 Gm2030 1700013H16Rik Ube2r2 Gm21518 Yipf7 Ccdc157 Ssxb8 Dnali1 Bscl2 Ccin
Dnaaf5 Ppp4c Gm10058 Ssxb3 Terb1 Gm28553 Gm10487 Cdc34b Mns1 Gm29866 Gm4836 Gm21258 Gm21094 Cfap47 Gpx3 Ssxb14 Tdrkh Ndst4 Tekt3 Fsip2 Pdha2 Pnldc1 Catsper1 Cfap251 Cfap91
Ddx3y Ak9 Dmrt2 Armc2 Tex14 Cdc42bpa Esrra Sohlh1 Dpy19l2 Shoc1 Msh4 Xrcc2 Stag3 1700040F15Rik Isyna1 Ct55 Drc5 D1Pas1 Smad1 Gm29110 Gm28897 Ccdc159 Dzip1 Sly Actl7a
Ndst1 Nr5a1 Gm773 Adgrg2 Ccdc34 Ssxb6 Gm21173 Gm5934 Hnrnpl Ak7 Fas Tex15 Ndst2 Gm21861 Kcnu1 Meiob 3830403N18Rik Rnf114 Gm21760 Gm5935 Spag17 Gm6121 Gm10096 Gm10147 Gm31571
Rnf212 Mov10l1 Terb2 Gm21294 Capstert Gm29564 Dnhd1 Cep112 Ddx3x Gm20820 Gm20792 Ube2g1 Rbbp4 Gm20937 Slc6a14 Cnot7 Fkbp6 Gm1993 Gm20817 Gm2012 Slx Gm10488 Cfap206 Ccdc62 Gm21996
Armc12 Sun5 Dnah10 Ift74 Syce1 Gm5169 Gm21095 Stk33 Dynlt2b Gm28102 M1ap Rpl10l Snrpa1 Tdrd9 Brdt Fancm Gm21256 Dnah1 Acr Gm21865 Pmfbp1 Gm20911 Plcz1 Gm35134 Zswim7
Klhl10 Gm21497 Agfg1 Ccdc146 Gm20736 Dnah12 Septin4 Gm21117 Qrich2 Ptprf Gm28919 Gm21209 Mast4 Cfap54 Rnf212b Cfap70 Ptprs Sycp3 Gm28891 Txndc8 Kit 4930447C04Rik Ssxb13 Gm28827 Dmc1
Bckdk Taf4b Yipf5 Ptprd Esrrg Tsga10 Ssxb10 Usp26 Actl9 Sart3 Mlx Ssxb16 Aurkc Ssxb5 Gm5168 Ssxb15 Adamts16 Esrrb Gm21858 Sycp2 Wdr19 Plau Nup210l Rbbp7 Ppp2r3c
Tsga8 Spef2 Ercc1 Cabyr Gopc Akap3 Zfp622 Gm20824 Tex11 Zpbp Lrrc23 Iqcn Dnah2 Ccdc188 Nupr1 Spink2 Drc1 Septin12 Spata16 Gm28998 Taf7l Scnn1a Cfap44 Cfap61 Gm29582
Gm20843 Gm30737

Disease: infertility
A reduced or absent capacity to reproduce.
Identifier: DOID:5223
Synonyms: male and female infertility; reproductive sterility; sterility; sub-fertility; subfertility
Parent terms: is a female reproductive system disease; is a male reproductive system disease
Child terms with annotated genes: male infertility (279)
